Organism: Homo sapiens
Source: Human Phenotype Ontology gene annotations
Further genes annotated only to more specific terms: 711

Genes with this phenotype in their diseases (5):
- COL2A1 (collagen type II alpha 1 chain): Spondyloepiphyseal dysplasia congenita (ORPHA:94068, very frequent); Spondyloepimetaphyseal dysplasia congenita, Strudwick type (ORPHA:93346, very frequent); Spondyloperipheral dysplasia-short ulna syndrome (ORPHA:1856, frequent)
- EXTL3 (exostosin like glycosyltransferase 3): Skeletal dysplasia-T-cell immunodeficiency-developmental delay syndrome (ORPHA:508533, frequent)
- NSDHL (NAD(P) dependent 3-beta-hydroxysteroid dehydrogenase NSDHL): CHILD syndrome (ORPHA:139, frequent)
- PLXND1 (plexin D1): Common arterial trunk (ORPHA:3384, occasional)
- SLC35A2 (solute carrier family 35 member A2): SLC35A2-CDG (ORPHA:356961, frequent)

Phenotype: Aplasia/hypoplasia involving bones of the extremities
Identifier: HP:0045060
Parent terms: is a Abnormal limb bone morphology; is a Aplasia/hypoplasia of the extremities
Child terms with annotated genes: Aplasia/hypoplasia involving bones of the lower limbs (415); Aplasia/hypoplasia involving bones of the upper limbs (603); Aplasia involving bones of the extremities (36)
